Organism: Mus musculus
Source: miEAA, NPInter mature

microRNAs (1):
mmu-miR-6240

microRNA set: Tfcp2l1
